Organism: Danio rerio
Source: FishEnrichr library GO Molecular Function 2018
Set type: genes annotated to a Gene Ontology molecular function

Genes (11):
- asic4a (acid sensing ion channel subunit family member 4a)
- scn12aa (sodium channel, voltage gated, type XII, alpha a)
- scn1ba (sodium channel, voltage-gated, type I, beta a)
- scn1bb (sodium channel, voltage-gated, type I, beta b)
- scn1laa (sodium channel, voltage-gated, type I-like, alpha)
- scn1lab (sodium channel, voltage-gated, type I like, alpha b)
- scn4aa (sodium channel, voltage-gated, type IV, alpha, a)
- scn4ab (sodium channel, voltage-gated, type IV, alpha, b)
- scn5lab (sodium channel, voltage gated, type V-like, alpha b)
- scn8aa (sodium channel, voltage gated, type VIII, alpha subunit a)
- scn8ab (sodium channel, voltage gated, type VIII, alpha subunit b)

Gene set: voltage-gated sodium channel activity (GO:0005248)
